MESP2 (mesoderm posterior bHLH transcription factor 2)
Homo sapiens, ChEA3 tissue library, other lower GI

Content: genes co-expressed with the factor in samples of this tissue

Co-expressed genes (300):
PRR23A, RP11-1079K10.1, CYP2A13, OR2M4, FAM47DP, RPS4XP19, BNIP3P32, AP000593.6, OR52D1, RP1-48J14.1, RPS7P12, ZSWIM2, MT1HL1, RPL21P75, CHORDC2P, HIPK4, ARID3C, RP11-147K6.1, RP11-114M5.3, RP11-1396O13.2, RP11-434I12.5, DBIL5P2, RP11-365D9.1, RPL5P28, AL008723.1,
NPFFR2, LYPD2, RP4-809F4.1, KRT71, RUFY4, RP11-320A16.1, CYP2A7, BTF3P8, TOB2P1, MOCS1, HMGB3P18, RP11-307L3.2, OR10Q2P, DNAJA1P1, FAM170B, RP11-605F14.2, CTD-2158P22.4, DEFB105A, GALNTL5, RP11-356I18.1, RP11-54F2.1, CCND2P1, RP4-738P11.3, PTBP1P, NPM1P52,
AC079305.5, RP1-144F13.4, RP5-1174J21.2, RP11-270B14.1, VWC2L, RP11-151H2.3, AC017079.4, RPL7P54, RP11-323I15.2, KRT6C, RPL32P31, RP3-347M6.1, LMO1, GOLGA8G, HNRNPA3P2, RP11-864J10.2, RP11-730G20.2, RP11-553E24.1, APOOP5, DMRT3, PCDHA8, RP11-325E5.4, HAUS6P1, ZFAND6P1, RP11-40H20.5,
SOCS5P2, ZNF736P9Y, CA11, CTD-2553L13.7, FAM90A11, DOC2GP, CTA-85E5.6, CHCHD2P8, LRFN2, TEX38, RPSAP49, RPS2P28, RNF151, GALNT17, RPS5P7, EEF1DP6, DUSP8P2, OFD1P17, KCNA5, RPL28, DMRTC1, RP11-11C20.1, C10orf71, CER1, RP11-435I10.3,
CTD-2102P23.1, AC018738.2, SPMIP7, RP11-235D19.4, RP11-334E6.2, CMTM3, LOXL3, RP3-395C13.1, RHOQP3, HSPA8P11, TPT1P4, TERF1P3, RP11-577H5.1, CYP21A2, CTC-398G3.6, ESPNL, RP3-405J10.5, RP11-322E11.6, CTD-2207O23.10, C4orf50, CFC1B, RP11-941H19.2, RP11-30B1.1, ENO1P4, RP11-736N17.11,
RP11-745A24.2, SNX19P2, LL0XNC01-240C2.1, COL26A1, RP11-54D18.2, ST8SIA2, RPL35AP35, ALLC, PTH1R, COL1A1, HHIPL1, CCM2, CTD-3145H4.1, NT5C3B, FCRLB, THG1L, RP11-603K19.1, TFAP2E, EEF1GP8, RPL3P8, QRFP, TUBA3E, GNRH2, TECTA, PRDX2P1,
MOG, DCP1B, HSPA12B, RP11-371A22.1, SLC15A3, EEF1A1P2, C1QTNF5, HNRNPCP1, CALB2, DMRTC1B, LANCL2, RPL21P112, CYP2T1P, ARHGAP6, RPS6P25, B3GALT6, OPRL1, FZD2, HNRNPA1P27, GPR143, RWDD4P1, VMO1, RPL34P1, AC138517.6, GYPC,
FBLL1, RP11-22C11.1, RP3-406A7.3, NUDT19P5, C1QTNF2, ANKRD2, RP13-492C18.2, AC016549.1, ARGFXP2, NLGN3, CFL1P6, NT5DC2, CTD-2666L21.2, RP11-2G17.1, TXNRD3, RTL5, GLS2, RP11-209A2.1, TMEM42, RP1-102E24.9, PSMC1P4, NKAIN3, SNAP47, LGALS1, USP50,
ALG1L9P, RP5-1118D24.2, TMEM203, SMO, GAMT, GDPD4, RP11-690D19.1, CHCHD4P3, PRKACG, GPX8, RPL22P11, RP11-12J10.3, H3P6, SLC2A8, GLYATL2, BRF2, KLK2, MAP2K5, USP11, NDFIP1P1, RPS2P6, C1orf94, COPZ2, CFC1, RP11-709P2.1,
KLK1, TMEM59L, IKBKG, GOLGA8VP, RPL5P1, ATF4P3, RP11-1110J8.1, RAB34, RP11-685B14.3, RP11-526D8.7, C20orf144, RP11-403P14.1, SPMAP2L, MARVELD1, AC006026.1, NEFM, EDARADD, FOXO4, RP11-534L20.4, IGFBP2, P3H3, CRMP1, TNFSF12, RP11-367O10.1, CPZ,
PCBP4, ENSAP2, RPS18P9, PCDHA1, KLKP1, FGD1, OLFM1, EMP3, ORAI3, TMEM121, EEF2KMT, MAP7D3, CDIP1, F10, C22orf31, MAGED4B, RPL21P28, BMERB1, SCARF2, ADAM11, C19orf48P, RP11-328C8.2, BHLHE22, DTX1, RP11-288G3.3,
RP5-1106E3.1, TMEM79, RPL18AP15, B4GAT1, TRIM67, RP11-298I3.5, PHLDB3, RPL12P2, TLCD3A, FBLN7, FBXO17, BOLA2P3, NAT14, SIX5, PRRT1, WDR86, RP11-420H19.3, TAFA5, HOXD13, NDN, FOXL2, P4HA2, BNIP3P1, PIMREG, NENF
